Organism: Rattus norvegicus
Source: miEAA, GO Annotations indirect mature

microRNAs (1):
rno-miR-16-5p

microRNA set: positive regulation of mesenchymal stem cell proliferation (GO:1902462)
